Organism: Homo sapiens
Source: Harmonizome dataset GO Biological Process Annotations 2023
Set type: biological process
Association: gene-biological process associations from curated gene annotations
Measurement: association by literature curation

Genes (13):
CHTF18, CHTF8, DSCC1, GINS1, GINS2, GINS3, GINS4, PCNA, POLG2, RFC2, RFC3, RFC4, RFC5

Gene set: positive regulation of DNA-directed DNA polymerase activity
Link: http://amigo.geneontology.org/amigo/term/GO_1900264
